microRNA set: regulation of actin nucleation (GO:0051125)
Species: Homo sapiens
Database: miEAA, GO Annotations indirect mature

microRNAs (10):
hsa-miR-4698 hsa-miR-224-3p hsa-miR-181d-5p hsa-miR-522-3p hsa-miR-2054 hsa-miR-324-5p hsa-miR-181c-5p hsa-miR-34a-5p hsa-miR-181a-5p hsa-miR-181b-5p
